GO term: poly-purine tract binding
Species: Rattus norvegicus
Database: Gene Ontology annotations
Description: Binding to a stretch of purines (adenine or guanine) in an RNA molecule.
Identifier: GO:0070717
Parent terms: is a single-stranded RNA binding
Child terms with annotated genes: poly(A) binding (26); poly(G) binding (8)
Aspect: molecular function
Evidence codes: ISO sequence orthology

Genes annotated directly (1):
- Tra2b (transformer 2 beta): enables, ISO

Further genes annotated to more specific terms (31):
- Atxn1 (ataxin 1)
- Dazap1 (DAZ associated protein 1)
- Ddx1 (DEAD-box helicase 1)
- Ddx3x (DEAD-box helicase 3, X-linked)
- Eif4a3 (eukaryotic translation initiation factor 4A3)
- Elavl4 (ELAV like RNA binding protein 4)
- Fmr1 (fragile X messenger ribonucleoprotein 1)
- Hnrnpdl (heterogeneous nuclear ribonucleoprotein D-like)
- Hnrnpu (heterogeneous nuclear ribonucleoprotein U)
- Khdrbs1 (KH RNA binding domain containing, signal transduction associated 1)
- Khdrbs2 (KH RNA binding domain containing, signal transduction associated 2)
- Larp4 (La ribonucleoprotein 4)
- Mcrs1 (microspherule protein 1)
- Pabpc1 (poly(A) binding protein, cytoplasmic 1)
- Pabpc1l (poly(A) binding protein, cytoplasmic 1-like)
- Pabpc1l2a (poly(A) binding protein, cytoplasmic 1-like 2A)
- Pabpc1l2b (poly(A) binding protein cytoplasmic 1 like 2B)
- Pabpc2 (poly(A) binding protein, cytoplasmic 2)
- Pabpc4 (poly(A) binding protein, cytoplasmic 4)
- Pabpc5 (poly A binding protein, cytoplasmic 5)
- Pabpc6 (poly(A) binding protein, cytoplasmic 6)
- Pabpn1 (poly(A) binding protein, nuclear 1)
- Pabpn1l (PABPN1 like)
- Patl1 (PAT1 homolog 1, processing body mRNA decay factor)
- Pnpt1 (polyribonucleotide nucleotidyltransferase 1)
- Ppie (peptidylprolyl isomerase E)
- Rbms1 (RNA binding motif, single stranded interacting protein 1)
- Rbms2 (RNA binding motif, single stranded interacting protein 2)
- Rbms3 (RNA binding motif, single stranded interacting protein 3)
- Syncrip (synaptotagmin binding, cytoplasmic RNA interacting protein)
- Zc3h14 (zinc finger CCCH type containing 14)
